Transcription factor: ZNF408 (zinc finger protein 408)
Species: Homo sapiens
Database: ChEA3 tissue library, colon
Content: genes co-expressed with the factor in samples of this tissue

Co-expressed genes (300):
ZNF574, TSSC4, DDX41, DDX49, EXOSC5, RPP25L, METTL26, DYNLT2, ARL6IP6, RIN1, KLF10, POLR2E, POLR2I, CENPM, SNAPC2, STOML2, ADRM1, DGCR6L, YDJC, RPP38, MRPL43, DGUOK, PAM16, MRPL11, PPAN,
RPUSD1, DPM3, FLAD1, TIMM13, UBALD1, SNU13, HAUS7, NHP2, RABGGTA, PSMB6, WDR18, NABP2, SLC25A11, COA4, NPRL2, NDUFB6, BABAM1, PIN1, GPANK1, UQCC3, ZDHHC12, MRPL23, MAD2L1BP, PSMD4, ORC3,
NDUFB10, KXD1, MRPL2, SF3B5, MRFAP1L1, RNF25, BOLA3, SAAL1, COPS9, PDCL3, INTS4, LYPLA2, JOSD2, SLC75A1, RANBP3, EMC4, TBP, ZNF691, CHLSN, B3GAT3, DHX16, OTUB1, MTG1, CDPF1, BLOC1S4,
ZBTB45, POLR2F, RPA3, GTF3C5, NDUFB11, RTL8A, RBX1, MIEN1, NELFE, AIFM2, MRPL12, PRPF19, MRPL40, EIF2B1, DDX20, ZFPL1, BORCS8-MEF2B, NDUFA8, MRPL36, CHMP6, GSS, STK16, WASH3P, DOK1, TARBP2,
UBL4A, C1orf74, PSMD10, SNX8, TIMM8A, TMUB1, MRPS11, C1orf174, CDK9, COPS7B, TMEM143, NDUFA3, SIRT7, NAA38, MCTS1, PEX14, RBIS, SRP14, PBDC1, EEF1E1, NTHL1, TBCB, NDUFS3, DNAJC17, RNASEH2C,
ZNRD2, MTLN, FLYWCH2, SBDSP1, UBQLN4, ATP6AP1, MSL2, CAMTA1, GPN3, C1orf52, ATP5MJ, COPE, CTC-487M23.8, AKT1S1, TMEM187, TSTD1, EIF4EBP1, MRPL34, GTF2E1, NEDD8, IMMP1L, SARNP, COMMD7, PIP4K2C, COPS7A,
UQCC5, CHCHD5, POLR2K, DRAP1, PPP1R7, RP11-474G23.1, C19orf53, CCDC159, MECR, RP11-371E8.4, RP11-196G11.1, TIMM8B, BBS1, GARIN5A, METTL5, WRAP53, SPA17, ZNF232, OSGIN1, MPV17, CHCHD1, DYNLRB1, PTRHD1, GATB, FKBP2,
SLC29A3, CPSF4, COPZ1, STX8, PIK3R2, DHRS4L2, TMEM161A, SCAF1, NDUFS5, DHRS4, RP11-77K12.1, RRS1, EWSR1, ZBTB17, PSMD8, SUPT3H, DCAKD, ATP5PF, OGFOD1, CWC22, DDX12P, COMMD10, SPRTN, RP11-315D16.2, PRKAR1B,
REEP4, ATP5MC1, MIF4GD, DDA1, TBC1D31, TMEM179B, CAAP1, WDR83OS, TBCA, TREX1, CENPS-CORT, UBE2I, DTNBP1, RAD23A, GDF9, MSTO1, EXOSC3, PRSS3, RAD51B, CCDC167, RAB7A, SRPRB, NUDT2, TMEM134, CARD19,
NDUFA7, COMMD9, C10orf95, DPM2, GALT, TTLL4, RWDD2B, CHCHD6, MIX23, NDUFC2-KCTD14, SPCS1, YIPF2, NDUFA11, UBL7, PPIH, HSBP1, MAPKAPK3, MRPL57, DR1, TMEM230, ZNF576, DMAC1, C14orf119, CINP, CKS1B,
SDAD1, AUP1, MOSPD3, IQCK, COPS5, UBE2C, CLPTM1, XRCC1, JMJD7, ATF1, POLE2, GPATCH3, C8orf82, LAMTOR5, ZNF668, MED16, TIMM17B, FSAF1, PPIE, TSLIG1, SH3BGRL3, PMF1-BGLAP, ATAT1, SURF6, METAP1,
TRIP4, MARCHF3, WDSUB1, PLRG1, PEX16, TMEM177, SLC61A1, STX5, DOLK, DCXR, TPGS1, SNRNP40, ISCA1, MRPL44, MRPL53, TMEM69, RETREG3, DUS3L, LRRC24, COMMD5, ACP1, TRIB1, PIGF, C11orf98, CAPG
